Organism: Rattus norvegicus
Source: ChIP-Atlas target genes
Method: ChIP-seq peaks within 1 kb of the transcription start site, averaged over public experiments; at most 1,000 genes are listed

Genes ranked by mean peak score (1000):
RT1-CE7, RT1-CE11, RT1-CE5, RT1-A2, Klf2, Nfkbia, RT1-A3, Lta4h, Prmt5, Cox14, Psmb8, Polg, Rfx5, RT1-DMa, Rps29, RT1-CE16, B2m, Mettl26, Top2b, Vcp, RT1-CE10, Sprtn, Exoc8, Tap1, Psmb9,
Ica1, Sacm1l, Egln2, Sox12, RT1-M3-1, RT1-A1, Suco, Ppp6r3, Fmc1, RT1-Ba, Ndufs7, Aptx, Tpp1, Pmm1, Mrgbp, St3gal5, Rtn3, Lect2, Cfap418, Nasp, Cstf2t, Hspa14, Cdnf, RT1-CE4, Arln,
Cpt2, Parp2, Rab11a, Sult1a1, Psmd3, Tmem185b, Nfx1, Agbl5, RT1-DMb, RT1-Db1, Agfg2, Fam168a, Spice1, Sbf2, RT1-Bb, LOC688090, Polr3e, Mt1a, Ccdc107, Prss22, Mafk, Cdv3, Zfat, Tnrc18, Clns1a,
Epha2, Mr1, Spetex2e, Spetex2d, Spetex2c, Spetex2a, Aloxe3, Btc, Eloa2l, Capn8, Mtrr, Fastkd3, Plekhg2, Csgalnact2, Map3k6, Ccng1, Yeats4, Mtdh, Eif3c, Phf20, Pnmt, Trib1, Psmb3, Ifrd1, Tia1,
Impa1, Ttc9c, Hnrnpul2, Rpl27, Fbxo31, Tmem231, Dpf2, Oas1f, Enpp5, Kcnh2, Rab4b, Maml1, RT1-DOb, Serpine1, Mob2, Setd2, Ppp4r3b, Tprg1l, Cks2, Zbtb10, Nxpe3, Syvn1, RT1-CE14, LOC498592, Rnase4,
Pex11b, Ttll13, Nab1, Rnf31, Psme2, Cd74, Ing2, Ttbk2, Mob4, Matr3, Ciart, Mark3, Rnf152, Mybl1, Fam168b, Ddhd2, Phf5a, Aco2, Luc7l2, Pnkd, Lrrc73, Sec11a, Hist1h2bq, Nipsnap2, Or2n1e,
Trim26, Rps11, Mmachc, Ccdc163, RT1-CE2, Lasp1, Arih2, Sf1, Plekhf2, Mapk8, Arrdc1, Ppp1r12b, Msantd5, Clk4, Cldn8, Tlr6, Csnk1d, Tmem115, Kctd11, Poc5, Pkn2, Sinhcaf, Gpn3, Fam216a, Emc10,
Lrig2, Faf1, Atp2b1, Ptpn4, Ube2d2, Plgrkt, S100a10, Mycbp, Ywhaq, Hist1h2bg, Lpcat3, Golga1, Foxj3, B3galnt2, Rbm18, Mrrf, Imp3, Vom2r55, Trpm7, Rpl7a, C2h4orf46, Etfdh, Msrb1, Rcan1, Dnajc12,
Sptb, Adnp, F3, Usp53, Tpk1, Taf9, Rsbn1, Rad17, Ak6, Hat1, Denr, Sesn3, Prpf4b, Zfyve27, Cyp1b1, Tmem250, Ptges2, Slc39a2, Snx24, Ranbp2, Vdac3, Vps26c, Ap5b1, Hnrnpd, Prkab1,
Pnrc2, Magi1, Fhdc1, Lipt1, Kbtbd2, Cltc, Uchl5, Ro60, Tiparp, Spata9, Pgp, Fam220a, Arsl, Slc36a4, Mapkap1, Steap4, Actrt3, Stau1, Si, Got1, Rapgef3, Picalm, Mxd1, Fzd1, Zbtb7a,
Ppp1cb, Shld2, Maff, Glud1, Gin1, Fam53a, Edem1, Park7, Trappc2b, Atf6, Qtman, Emc3, Or4f60b, F2rl1, Zfyve16, Stat2, Tpt1, Hist1h2bo, Ccnh, Cfap20, Sdk2, Pten, Pja2, LOC257642, Inpp5k,
Adss2, Pstk, 1700001E04Rikl, Dnaja1, Ldlrap1, Jak2, Pum3, Pdp1, Timcc, Lsm8, Grhl2, Dynlt2, Slc25a32, Mif4gd, Dcaf13, Iws1, Stag1, Cycs, Cep78, Rbfox2, Ndufv1, Med16, Eif3j, Arf6, RT1-Cl,
Arf4, Tbx3, Rnf115, Polr3c, Aph1b, Slx4ip, Nrdc, Mkks, Fdps, Fah, Casp3, Ppme1, Pkp2, Lsm1, C2cd3, Bag4, Xpnpep3, St13, Nudt9, Shpk, Hist2h2aa3, Ctns, Utp3, Srm, Proser1,
Cib1, Ccna2, Ero1a, Tmed9, Sqle, Fem1c, Bbs2, Zc3h15, Lrrc61, Fkbp3, Zng1a, Vps41, Dorip1, Hspa5, Cox20, Sec23a, Hipk3, Snx17, Eif2b4, Afdn, H4c1, Cdpf1, Capza2, Cnot11, Nus1,
Cnpy3, Wdr45b, Snx16, Rbm39, Lss, Dr1, Clic4, Chka, Recql4, Lrrc14, Dusp1, Ankle2, Zdhhc13, Tln1, Creb3, Colgalt1, Clcn3, Slc30a5, Psmc6, Fbxo33, Syde2, Ppp3r1, Itpr2, Ing3, Dpy19l3,
Copb2, Odc1, Lysmd3, Lyrm9, Esyt2, B4galt5, Yif1b, Usp28, Ints6, Ddx10, Rpl15, Nkiras1, C1h9orf40, Gtf3a, Rab10, Plekha1, P4hb, Hdgf, Cyld, Rnf7, Polr1d, Prps1l3, Lnx2, Cep120, RT1-CE12,
RT1-CE1, Polr3g, Mblac2, Marchf6, H2aj, Prdx6, Ninj1, Crebl2, Camta1, Amotl2, Wdr53, Ube2q1, Secisbp2l, Rab33b, Gatad2a, Txnip, Xrcc1, Sucla2, Rasef, Pinlyp, Kbtbd7, Selenoi, Ppp3cc, Med6, Gpcpd1,
Erc1, Rsph3, Rbm6, Ppp1cc, Pak2, Cebpd, Smarca5, Nolc1, Stk25, Cct4, Brpf1, Skap2, Rps7, Ppp1r2, Pop7, Ndel1, Eif4enif1, Calr, Ubxn1, Rps6, Eps15l1, Tars3, C8h11orf71, Rbm7, Nfyb,
Lrp1, Ldah, Heatr6, Gpd1, Agps, Styxl1, Rnpc3, Ovol1, Mdh2, Mapkapk5, Dnajb2, Cep83, Ttc13, Nubpl, Coa7, Arv1, Hagh, Fahd1, Msmo1, Gfpt1, Cisd2, Orc4, Letmd1, Clcn6, Btrc,
Prkcsh, Ppp6r2, Fam185a, Ctdp1, Odad3, Ccdc146, Adrm1, Stat3, Pum2, Ctdsp1, Erlin1, Azi2, Xpc, Srsf1, Rnps1, Lsm3, Hist1h4b, Bcap29, Zranb2, Zfp709l1, Trim37, Rnf139, Hibadh, Dnaaf1, Smc6,
Ndufv2, Ggnbp2, Gen1, Tmed7, Rpl5, Gcnt2, Eif1a, Uso1, Fasn, Fam3c, Dnajb11, Clk2, Ccdc91, Cdca4, Camsap1, Secisbp2, Rer1, Mtf2, Morn1, Mmaa, Mapk6, Lamp1, Cdk11b, Carm1, Zmym6,
Klhl9, Tubgcp5, Stard10, Snx5, Mgme1, Higd1a, Hspa1b, Kdm4c, Cox5a, Bhlhe40, Tmem167b, C20h6orf89, Nectin1, Mapkbp1, Larp7, Gnpnat1, Trmt11, Rpa3, C20h6orf136, Lrrc42, Krcc1, Kifap3, Ift25, Hint2, Glcci1,
Eif5, Arl13b, Acy1, Kxd1, Zbtb41, Trmt1l, Swt1, Pla2g12a, Pim3, Hacd3, Trim44, Fbxo22, Eif4a2, Carnmt1, Atf2, Ythdc1, Wee1, Wbp4, Txnrd1, Psmb2, Phospho1, Ube2n, Ubac2, Trmt2a, Tax1bp3,
Ranbp1, Morf4l1, Emc6, Dtnb, Adam17, Vps37a, Tmem41b, Kif16b, Hnrnpu, Cnot7, Cdc42bpb, Ap1ar, S100a6, Fnta, Zfp597, Pwp1, Nup93, Calm3, Ywhab, Serp1, Eif2a, Dync1i2, Calm2, Ptbp3, Map3k8,
Lmnb1, Gpr155, Sp4, Ints7, Fzr1, Dpy19l4, Cetn4, Mxd4, Mob3a, Usp34, Tmed5, Mrpl45, Baz1b, Styx, Spring1, Rpl34, Rnft2, Pde8a, Naa30, Mcl1, Atg5, Zbtb44, Med9, Edf1, Eapp,
Tm2d1, Patj, Cmtr2, Ankrd40, Zfp91, Rps21, Per3, Mpc2, Mfsd14a, Hiat1-ps1, Dcaf6, Srr, Smg6, Siah2, Pigm, Nmt2, Ndufa6, Cinp, Eef1a1, Ddx20, Tmem39a, Klf9, Sfr1, C1h9orf85, Pdxp,
Abhd17b, Pa2g4, Usp47, Septin7, Coq10b, Cdkn1b, Usp3, Rnf14, Ric8a, H2az1, Erf, Dync1li2, Bet1l, Aftph, Ska3, Pgap2, Nup98, Mrpl57, Nsd3, LOC100362110, Klf6, Kdm4a, Edem3, Ddx39b, Tpgs2,
Tmem106b, Irak2, Fra10ac1, B4galt4, Ythdf3, Rpl29, Ppp2r2d, Nptn, Grb2, Commd10, Usp25, Uba3, Rock1, Pdia6, Nid2-ps16, Fbxo4, Eed, Atf7ip, Ywhae, Snrpe, Rab1a, Brf1, Zswim7, Uspl1, Ttc19,
Sorcs2, Phldb3, Hnrnpa3, Dusp6, Ctcf, Upf3a, Slc26a8, Rgl1, Mapk14, Arpc5, Usp20, C3h9orf78, Pcid2, Cul4a, Arih1, Mob1a, Edrf1, Zfp622, Tec, Sde2, Rbm48, Pex1, Mpp1, M6pr, Ccnt2,
Stxbp4, Phtf1, Hsp90aa1, Tle4, Serbp1, Rnf10, Mios, Gmcl1, Duoxa1, Ddx50, Ahcyl1, Tbcd, Sptan1, Psip1, Mtm1, Itgb1, Hspa8, Ccne1, Aff4, Smim8, Crbn, Casp2, Tstd2, Slain2, Ncbp1,
Mcfd2, Icmt, Fam13a, Dcun1d4, Aasdhppt, Tcta, Ralyl, Opa3, Naa15, Gpr146, Usp1, Tada1, Map3k13, Diaph1, Ubr2, Trdmt1, Trappc11, Rwdd4, Cbx3, Synrg, Slc35a5, Ppp1r3e, Mtres1, Klf10, Pabir1,
Atg3, Pum1, Myl12a, Med31, Iba57, Eid1, Cdc14b, Cc2d1b, Atp9b, Adam10, Abl2, Smpd3, Pkmyt1, Pigu, Dock9, Tmem60, Timm13, Tcof1, Rpl3, Phtf2, H3f3b, Efcab14, Creb1, Polr2h, Cyth2,
Smarcc1, Gbe1, Tmem183a, Otud6b, Ndufaf5, Esf1, Cyb5d2, Cops8, Ccdc92, Thoc1, Rimoc1, Pierce2, Ccpg1, Rpl37a, Rasa1, Per2, Hsd17b7, Vamp3, Llgl2, Ddb2, Zbtb35, Serf2, Tomm20, Rpl30, Prag1,
Eif4ebp1, Cep295, Alg14, Aco1, Stk11ip, Slc16a1, Rrp1, Rfc4, Kifc1, Gadd45a, Traf7, Plekha8, Fam162a, Mix23, Cblb, Zcchc2, Rbm8a, Rabggta, Cdc73, Rrm2b, Pcmtd2, Or4c116, Nfe2l2, Msh3, Iqcb1,
Atosa, Eaf2, Dhfr, Actn4, Tspyl2, Rwdd1, Pdia3, Nars2, Mvk, Hnrnpr, Hdac10, Fnip1, Catsper2, Casc3, Wwp1, Wasl, Npat, Nek1, Crem, Atp7b, Atm, Alg11, Abhd12, Wdr20, Ndufb2,
Mea1, Lrrc63, Kpna2, Klhdc3, Dhps, Atp13a5, Rgs19, Dnlz, B4galt1, Tsga10, Trim59, Tmem177, Tgif1, Ahcyl2, Wdr43, Sav1, Rbx1, Rb1cc1, Wdr18, Trmt10a, Rpusd4, Ptp4a1, Lrrc58, Fcgr1a, Cnot8,
Cdk5, Agl, Upf2, Ssb, Dnpep, Wdr48, Strn, Smarca2, Hmox1, Fam117b, Cast, Zbtb11, Vav2, Lap3, Kdm1a, Dnajc3, Asb7, Add1, Tex30, Or6c6h, Lysmd2, Lmbr1, Lars2, Insig1, Gatad2b,
Desi2, Cnnm4, Birc6, Arf1, Apbb3, Vom2r59, Ift54, Sfxn4, Nomo1, Speer4cl5, Klrd1, Katnbl1, Glul, Dnajb1, Ankrd17, Slc22a5, Pla2g15, Pgrmc2, Mrps14, Micos10, C1h6orf120, Kdm2a, Gale, Fam13b, Crtc1,
Tpm4, Tdrd7, Spred1, Slc25a3, RT1-Ha, Pogk, Ngly1, Rmp64, Ifrd2, Golga7, Camkk1, Slf2, Slc44a2, Mtmr3, Kdm5a, Isy1, Cpsf1, Zfhx2, Trmt5, Slc38a6, Rprm, Rab8b, Kansl3, Herpud2, Exoc5,
Dhodh, Ap5m1, Anks1a, Zfp438, Uxs1, Ubb, Tmed2, Stk17b, Sft2d3, Rras, Rgs2, Raph1, Pitpnb, Pde12, Parp6, Fdxr, Usp6nl, Tmem65, Rnf39, Nrm, Lnpk, Hyou1, Gins1, Fancc, Thumpd3

Factor: Pgr (progesterone receptor)
